Organism: Homo sapiens
Source: Harmonizome dataset Pathway Commons Protein-Protein Interactions
Set type: interacting protein
Association: protein-protein associations from low-throughput or high-throughput protein-protein interaction data
Measurement: association by data aggregation

Genes (5):
- UBC (ubiquitin C)
- CDK11B (cyclin dependent kinase 11B)
- AJUBA (ajuba LIM protein)
- CDK11A (cyclin dependent kinase 11A)
- AURKA (aurora kinase A)

Gene list: CEP41
centrosomal protein 41kDa. This gene encodes a centrosomal and microtubule-binding protein which is predicted to have two coiled-coil domains and a rhodanese domain. In human retinal pigment epithelial cells the protein localized to centrioles and cilia. Mutations in this gene have been associated with Joubert Syndrome 15; an autosomal recessive ciliopathy and neurological disorder. Alternative splicing results in multiple transcript variants. [provided by RefSeq, Mar 2012] (NCBI Entrez Gene Database, 95681)
Link: http://www.ncbi.nlm.nih.gov/gene/95681
